abnormal kidney medulla morphology
Mus musculus (genes given as human orthologs), Harmonizome dataset MPO Gene-Phenotype Associations

any structural anomaly of the inner portion of the kidney consisting of the renal pyramids (Mammalian Phenotype Ontology, MP_0003014)

Link: http://www.informatics.jax.org/searches/Phat.cgi?id=MP:0003014
Set type: phenotype
Association: gene-phenotype associations from phenotyping studies of knockout mice
Measurement: association by various assays depending on phenotype

Genes (41):
- ACE (angiotensin I converting enzyme)
- ADAMTS1 (ADAM metallopeptidase with thrombospondin type 1 motif 1)
- AGT (angiotensinogen)
- AKR1B1 (aldo-keto reductase family 1 member B)
- APRT (adenine phosphoribosyltransferase)
- AQP2 (aquaporin 2)
- BCL2 (BCL2 apoptosis regulator)
- CDKN1C (cyclin dependent kinase inhibitor 1C)
- CRIM1 (cysteine rich transmembrane BMP regulator 1)
- ESRRG (estrogen related receptor gamma)
- FGF10 (fibroblast growth factor 10)
- FGF7 (fibroblast growth factor 7)
- FSTL1 (follistatin like 1)
- GLIS2 (GLIS family zinc finger 2)
- GPC3 (glypican 3)
- HSD17B2 (hydroxysteroid 17-beta dehydrogenase 2)
- ID2 (inhibitor of DNA binding 2)
- INVS (inversin)
- KL (klotho)
- LEPR (leptin receptor)
- LGMN (legumain)
- MMP14 (matrix metallopeptidase 14)
- MMP17 (matrix metallopeptidase 17)
- NEK8 (NIMA related kinase 8)
- NFAT5 (nuclear factor of activated T cells 5)
- NPHS1 (NPHS1 adhesion molecule, nephrin)
- PAX2 (paired box 2)
- PBX1 (PBX homeobox 1)
- PKD1 (polycystin 1, transient receptor potential channel interacting)
- PKD2 (polycystin 2, transient receptor potential cation channel)
- PTGS2 (prostaglandin-endoperoxide synthase 2)
- REN (renin)
- RET (ret proto-oncogene)
- RHCG (Rh family C glycoprotein)
- SCTR (secretin receptor)
- SDC4 (syndecan 4)
- SLC12A1 (solute carrier family 12 member 1)
- SLC4A1 (solute carrier family 4 member 1 (Diego blood group))
- TCF21 (transcription factor 21)
- UMOD (uromodulin)
- VAMP8 (vesicle associated membrane protein 8)
